Organism: Xenopus laevis
Source: Alliance of Genome Resources disease annotations
Evidence codes: IEA electronic annotation

Associated genes (7):
- cxcl8a.L (C-X-C motif chemokine ligand 8a gene 1 L homeolog): marker via orthology, IEA based on CXCL8 (Hsa)
- cxcl8a.S (C-X-C motif chemokine ligand 8a gene 1 S homeolog): marker via orthology, IEA based on CXCL8 (Hsa)
- foxp3.L (forkhead box P3 L homeolog): marker via orthology, IEA based on FOXP3 (Hsa)
- foxp3.S (forkhead box P3 S homeolog): marker via orthology, IEA based on FOXP3 (Hsa)
- nefl.L (neurofilament light chain L homeolog): marker via orthology, IEA based on NEFL (Hsa)
- nefl.S (neurofilament light chain S homeolog): marker via orthology, IEA based on NEFL (Hsa)
- trem2.S (triggering receptor expressed on myeloid cells 2 S homeolog): marker via orthology, IEA based on TREM2 (Hsa)

Disease: syphilis
A primary bacterial infectious disease that is a sexually transmitted systemic disease, has material basis in Treponema pallidum subsp pallidum, which is transmitted by sexual contact, transmitted by blood product transfusion, transmitted by congenital method from mother to fetus or transmitted by contact with infectious lesions. If left untreated, produces chancres, rashes, and systemic lesions in a clinical course with three stages continued over many years.
Identifier: DOID:4166
Synonyms: chancre; chancres; great pox; syphilitic chancre
Parent terms: is a primary bacterial infectious disease; is a Treponemal Infections; is a Bacterial Sexually Transmitted Diseases
